Organism: Homo sapiens
Source: miEAA, miRTarBase mature

microRNAs (2):
hsa-miR-125a-5p, hsa-miR-24-3p

microRNA set: ZMYND19
